# PMC5930454 F8

Organism: Homo sapiens
Source: Enrichr library PFOCR Pathways 2023
Set type: genes read from a pathway figure of a published paper
Resource: https://pfocr.wikipathways.org/

Genes (19):
- IFNG (interferon gamma)
- SMAD2 (SMAD family member 2)
- WIF1 (Wnt inhibitory factor 1)
- INVS (inversin)
- ROCK2 (Rho associated coiled-coil containing protein kinase 2)
- E2F4 (E2F transcription factor 4)
- TGFBR1 (transforming growth factor beta receptor 1)
- NLK (nemo like kinase)
- SMAD7 (SMAD family member 7)
- SMAD4 (SMAD family member 4)
- BAMBI (BMP and activin membrane bound inhibitor)
- SMAD6 (SMAD family member 6)
- LTBP1 (latent transforming growth factor beta binding protein 1)
- NOTUM (notum, palmitoleoyl-protein carboxylesterase)
- SOST (sclerostin)
- SMAD3 (SMAD family member 3)
- APC (APC regulator of Wnt signaling pathway)
- NODAL (nodal growth differentiation factor)
- FST (follistatin)

Study: PMC5930454
